GMEB1 (glucocorticoid modulatory element binding protein 1)
Homo sapiens, ChEA3 tissue library, breast

Content: genes co-expressed with the factor in samples of this tissue

Co-expressed genes (300):
ZNF665, RP11-1348G14.1, FAM227A, PSPN, FAM9B, ZIM3, RP5-859M6.1, TCF23, C1orf141, ZNF273, HAMP, LASP1NB, KIF6, RHBDL2, C2orf81, PRKN, MRLN, USHBP1, MYL10, ZNF891, LRRC19, AK9, IMPG2, LINC00933, ZNF396,
IDO2, RP1-296G17.3, LRRC57, CNR2, VSIG1, LRTOMT, RP11-646I6.3, ZNF813, C3orf62, RPS6KA5, TYRO3, RP11-820K3.3, FAM221A, LRRC2, TSPAN19, OR1AB1P, INMT, KIAA1958, MTPAP, ZNF726, CPLX4, RPL29P25, CA14, AS3MT, FAAP24,
ZNF430, NANOG, SKA1, C2orf92, MORN3, ZNF419, AP4S1, TAC4, PRND, DRAXIN, RP1L1, AC104306.1, NDUFB4P11, ZNF383, CTD-2033A16.2, ZNF483, MS4A10, RAD51D, FKBP9P1, PLA2G7, RP11-307A17.2, ZNF556, RP11-2I17.1, UQCRHL, OLA1P3,
ZNF620, SAG, RPS6P20, MTO1, GEMIN6, HRH4, GOLGA8IP, TMEM236, ZNF554, CA5A, CTD-2521M24.4, TFAP4, ZNF850, ZNF20, GTF2IP7, RP11-444E17.6, RP11-111M22.2, ZNF766, TCEANC2, GUSBP5, CHST6, TIPE1, NMNAT1, KCNA7, RP11-339B9.1,
ZDHHC24, AC004938.5, METTL2B, C12orf60, ZNF540, RP11-124D2.7, HYKK, CPEB3, GRIN2B, ZNF549, SLC35E3, AC110926.4, ABRAXAS1, RP11-606M12.1, ZNF674, CA5B, NKAP, KCNG4, UNC13C, TMEM266, PCDHB1, GPR82, BNIP3P28, RSU1P2, DNAJB7,
ZNF793, BCL2L15, SCN3B, RP11-229M1.2, LRRC49, SPACA9, LYRM7, CEP112, C22orf39, PCDH11Y, WHAMM, SHCBP1L, C19orf47, AC092933.4, CHST12, SLC4A5, GABRB2, OTUD6A, AICDA, ANKRD30BP2, MRPS31P5, RP4-701O16.5, CFAP68, ZBTB8A, SMAD9,
GABPB2, CCNB3P1, FCAR, DACT3, GPAA1P2, UPB1, ESYT3, CFAP221, CFAP97D1, AP006285.1, AP006285.2, TMEM68, WBP2NL, UBIAD1, ZNF724, CEACAM22P, RP11-58E21.1, FBXW10, NPFFR1, KCTD19, THAP6, ATP1A4, SCAI, C5AR2, ST8SIA5,
IRAK1BP1, C17orf75, SPEF2, ZNF684, ZNF566, RPLP0P2, TMEM192, CSF2RA, SIGLEC8, ZBTB8B, MCF2L2, FAM153B, ADGRE2, AP1M1, SNX29P2, NOS1, OPA3, CLNK, TUBB8, IZUMO1, ACBD7, ZSCAN2, SRL, HINFP, PDZD9,
EPHA10, CABP4, AC009967.3, EFCAB11, SRSF12, PPP1R27, DDX25, RP11-44F14.1, PAPOLG, SLC26A8, ARIH2OS, UBE2Q2P2, AC156455.2, RP11-617J18.1, ZNF283, ZKSCAN7, RP5-1049N15.2, TBX6, PLCXD1, MSANTD1, MED15P1, OLA1P2, MASP2, GTPBP10, RP11-147B8.4,
SEC14L6, AC111200.2, RFTN1P1, TMEM116, CCDC62, CCL16, CTAGE1, CFAP107, REXO1L10P, GLP1R, LINC02210, RP11-551L14.4, MAST1, ZNF765, MYT1L, LYRM4, ZNF605, SLC7A14, PRR3, RNF125, LILRA5, HNRNPA1P23, PCDHGA6, RPL7AP71, TEX11,
REXO1L6P, FRMPD1, SMIM31, ZNF583, MAP3K15, AL354828.2, MPLKIP, ZNF490, ANKRD45, WDR31, RP11-44D5.1, RASGRP3, LRRC74B, OR13D1, ZNF713, PPP5D1P, NME6, CHRNB4, PKNOX1, ATCAY, ZNF829, ZNF154, MTFMT, TRMT112P4, DNAL1,
UBE2Q2P1, RP11-407P15.1, RP11-169L17.3, OR5J2, AC025335.1, REXO1L2P, RP11-266I3.1, RPS28P1, BCL2L14, CDX2, HIF3A, SPANXN5, CRX, RPP14, TAS2R4, TYW5, AFG2A, SLC25A33, RPL17P12, RPL21P135, SLC19A4P, SLC24A4, ZNF8, CATSPER2, PATE4
